Set: serine/threonine protein kinase complex (GO:1902554)
Species: Caenorhabditis elegans
Database: WormEnrichr library GO Cellular Component GeneRIF Predicted zscore
Set type: genes predicted for the term from their co-expression with genes already linked to it

Genes (200):
afd-1, ama-1, apc-17, arid-1, atg-9, attf-3, B0511.12, bltp-2, bris-1, C32D5.10, C50F2.2, cam-1, cbp-1, ced-5, chc-1, chd-7, cip-2A, clr-1, cls-2, cmtr-1, cnk-1, cnt-2, coh-1, cpt-1, csk-1,
daf-1, daf-2, depd-5, dgk-4, dhhc-8, dip-2, dock-11, dpy-21, dpy-28, eel-1, egl-27, F07C6.4, F25B4.3, F41H10.3, F56C9.10, fcho-1, fhip-1, fnip-2, fzr-1, gap-3, gck-4, gei-17, gei-8, gex-3, gld-4,
gldi-3, gsox-1, hecd-1, hmp-2, hmr-1, hpo-11, hrpu-1, ikke-1, ing-3, inpp-4B, jac-1, jmjd-2, K10C3.4, kin-4, larp-1, lat-1, let-526, let-711, let-765, lin-13, lin-36, lin-59, lrp-2, lst-6, M01B12.4,
M03C11.3, M04F3.5, M106.2, maco-1, magi-1, mask-1, mbk-2, mcd-1, mel-11, mel-28, mep-1, mig-38, mnk-1, mrck-1, mtm-10, mtm-3, nhl-2, nlr-1, npp-14, npp-3, npp-7, nte-1, nurf-1, pac-1, par-3,
pcf-11, pde-2, pdzd-8, phkb-1, picd-1, pis-1, plx-1, pod-1, pole-1, ppm-1.D, pqe-1, pqn-15, pqn-20, pqn-41, pqn-59, pqn-65, pqn-87, ptc-1, ptp-3, R04E5.8, rabx-5, rbc-1, rbc-2, rbm-26, rbr-2,
reps-1, rga-4, rig-4, rin-1, rpi-2, sam-10, sax-7, scc-2, scc-3, scpr-1, sdc-3, sea-2, sel-5, set-16, set-26, skn-1, slmp-1, sma-9, smc-3, smk-1, snf-6, snrp-200, spc-1, spk-1, src-1,
ssl-1, sur-2, T04C9.1, T24B8.7, T28B11.1, taf-6.2, tam-1, ten-1, tftc-1, tlk-1, tmem-131, toe-4, tol-1, top-2, tra-2, trpp-9, trr-1, tsct-2, ttc-17, tub-2, ubxn-3, unc-16, unc-26, unc-33, unc-34,
unc-40, unc-71, unc-73, vab-1, vps-15, vps-50, wnk-1, wve-1, xpo-1, Y39G10AR.11, Y41D4B.4, Y48G1C.8, Y50D7A.1, Y50D7A.8, Y55B1AR.2, Y60A3A.11, Y71G12B.13, Y75B8A.13, Y79H2A.3, Y92H12A.5, zfp-1, ZK688.5, znf-236, zoo-1, zyg-9
